GO term: protein K48-linked deubiquitination
Species: Rattus norvegicus
Database: Gene Ontology annotations
Description: A protein deubiquitination process in which a K48-linked ubiquitin chain, i.e. a polymer of ubiquitin formed by linkages between lysine residues at position 48 of the ubiquitin monomers, is removed from a protein.
Identifier: GO:0071108
Parent terms: is a protein deubiquitination
Aspect: biological process
Evidence codes: IEA electronic annotation; ISO sequence orthology; ISS sequence or structural similarity

Genes annotated directly (6):
- Mindy3 (MINDY lysine 48 deubiquitinase 3): involved in, IEA
- Bap1 (BRCA1 associated deubiquitinase 1): involved in, ISS; IEA; ISO
- Mindy4b (MINDY family member 4B): involved in, IEA
- Mindy4 (MINDY lysine 48 deubiquitinase 4): involved in, IEA
- Vcpip1 (valosin containing protein interacting protein 1): involved in, ISS; IEA; ISO
- Otud3 (OTU deubiquitinase 3): acts upstream of or within, ISO | involved in, ISO

Genes annotated directly: involved in, ISO (10):
- Otub2 (OTU deubiquitinase, ubiquitin aldehyde binding 2)
- Otud4 (OTU deubiquitinase 4)
- Usp14 (ubiquitin specific peptidase 14)
- Usp17l8 (ubiquitin specific peptidase 17 like family member 8)
- Usp17la (ubiquitin specific peptidase 17-like A)
- Usp17la2 (ubiquitin specific peptidase 17-like a2)
- Usp17lh (ubiquitin specific peptidase 17 like H)
- Usp19 (ubiquitin specific peptidase 19)
- Usp27x (ubiquitin specific peptidase 27, X-linked)
- Usp37 (ubiquitin specific peptidase 37)

Genes annotated directly: involved in, IEA; ISO (9):
Otud7b, Tnfaip3, Usp20, Usp25, Usp29, Usp33, Usp34, Usp5, Usp8

Genes annotated directly: involved in, ISS; ISO (5):
Atxn3, Otub1, Otud5, Usp7, Yod1
